Cell type: Microglial cell, Brain, Non-small Cell Lung Cancer
Species: Homo sapiens
Database: CellMarker 2.0
Cell Ontology: CL:0000129
Papers: Suppressed immune microenvironment and repertoire in brain metastases from patients with resected non-small-cell lung cancer. Annals of oncology : official journal of the European Society for Medical 2019 (PMID 31282941)
Tissue: Brain
Condition: Non-small Cell Lung Cancer

Marker genes (1):
- TMEM119 (transmembrane protein 119): experiment (PMID 31282941)
